Organism: Homo sapiens
Source: Harmonizome dataset GO Biological Process Annotations
Set type: biological process
Association: gene-biological process associations from curated gene annotations
Measurement: association by literature curation

Genes (16):
- IRF8 (interferon regulatory factor 8)
- TNF (tumor necrosis factor)
- TIRAP (TIR domain containing adaptor protein)
- LTA (lymphotoxin alpha)
- ELANE (elastase, neutrophil expressed)
- CD36 (CD36 molecule (CD36 blood group))
- IL10 (interleukin 10)
- IL12B (interleukin 12B)
- LBP (lipopolysaccharide binding protein)
- IFNG (interferon gamma)
- MPO (myeloperoxidase)
- CTSG (cathepsin G)
- CAMP (cathelicidin antimicrobial peptide)
- MBL2 (mannose binding lectin 2)
- NOD2 (nucleotide binding oligomerization domain containing 2)
- TLR2 (toll like receptor 2)

Set: negative regulation of growth of symbiont involved in interaction with host
Any process that stops, prevents, or reduces the frequency, rate or extent of the increase in size or mass of an organism occurring in, on or near the exterior of its host organism. (Gene Ontology, GO_0044146)
Link: http://amigo.geneontology.org/amigo/term/GO:0044146
